# Stage 2 chronic kidney disease

Organism: Homo sapiens
Source: Human Phenotype Ontology gene annotations

A type of chronic kidney disease with mildly reduced glomerular filtration rate (GFR 60-89 mL/min/1.73 m2).

Genes with this phenotype in their diseases (4):
- CHRNA3 (cholinergic receptor nicotinic alpha 3 subunit): urinary bladder, atony of (OMIM:191800, 2/5)
- IFT140 (intraflagellar transport 140): polycystic kidney disease 9 (OMIM:621164, 27/73)
- ROBO1 (roundabout guidance receptor 1): neurooculorenal syndrome (OMIM:620305, 3/8)
- UMOD (uromodulin): familial juvenile hyperuricemic nephropathy type 1 (OMIM:162000, 6/6)

Identifier: HP:0012624
Parent terms: is a Chronic kidney disease
